# Cellulitis of eyelid

Organism: Homo sapiens
Source: Enrichr library DisGeNET
Set type: genes associated with a disease
Resource: https://www.disgenet.org

Genes (22):
- TP63 (tumor protein p63)
- SETD5 (SET domain containing 5)
- SMC1A (structural maintenance of chromosomes 1A)
- SMC3 (structural maintenance of chromosomes 3)
- HDAC8 (histone deacetylase 8)
- TRAF3IP2 (TRAF3 interacting protein 2)
- COL7A1 (collagen type VII alpha 1 chain)
- USB1 (U6 snRNA biogenesis phosphodiesterase 1)
- ADAM17 (ADAM metallopeptidase domain 17)
- SAT1 (spermidine/spermine N1-acetyltransferase 1)
- RAD21 (RAD21 cohesin complex component)
- MSMO1 (methylsterol monooxygenase 1)
- MBTPS2 (membrane bound transcription factor peptidase, site 2)
- NIPBL (NIPBL cohesin loading factor)
- MMP1 (matrix metallopeptidase 1)
- DKC1 (dyskerin pseudouridine synthase 1)
- KMT2A (lysine methyltransferase 2A)
- PKP1 (plakophilin 1)
- GJB6 (gap junction protein beta 6)
- SLC39A4 (solute carrier family 39 member 4)
- PLCD1 (phospholipase C delta 1)
- APOE (apolipoprotein E)
